Organism: Sus scrofa
Source: Gene Ontology annotations
Aspect: biological process
Evidence codes: IEA electronic annotation

Genes annotated directly (3):
- KCNQ1 (potassium voltage-gated channel subfamily Q member 1): involved in, IEA
- SLC12A5 (solute carrier family 12 member 5): involved in, IEA
- WNK4 (WNK lysine deficient protein kinase 4): involved in, IEA

GO term: intracellular chloride ion homeostasis
A homeostatic process involved in the maintenance of a steady state level of chloride ions within a cell.
Identifier: GO:0030644
Synonyms: cellular chloride ion homeostasis
Parent terms: is a intracellular monoatomic anion homeostasis; is a chloride ion homeostasis
